Organism: Homo sapiens
Source: Harmonizome dataset GO Biological Process Annotations 2015
Set type: biological process

Genes (131):
PRKN, SLC10A2, ABCA4, CPT1B, NPC2, SLC6A4, MIP, SNCA, AQP9, SLC25A20, PARK7, STARD10, NISCH, LDLR, SLC16A5, ABCA13, OSBPL5, AKR1C4, SLC16A3, LCAT, AQP6, SLC22A4, AQP4, ABCA5, SLC10A6,
P2RX1, SLC16A12, SLC10A1, SLC16A7, ATP8B1, APOC1, AQP7, APOC3, ABCA12, AQP3, ACACA, ABCB11, PGAP1, APOE, APOC2, SLC26A6, ABCA7, ABCA1, CPT1A, SLC22A3, ABCG8, CD36, SLC10A4, ABCG5, MSR1,
PRKAA2, LIPC, SLC16A1, PRKAG2, PDZK1, ABCG4, SOAT1, CHRM5, FCER1G, PNLIP, STRA6, SLCO1B1, XBP1, CPT2, STARD3, FCER1A, SLC10A5, SLC22A1, CADPS, ACACB, APOA1, AQP11, ABCG1, SLC22A16, AQP5,
AGTR2, CAV1, SLC5A7, NUS1, CLU, PSEN1, AQP2, APOA2, SLC16A8, LIPG, AQP10, PRKAB2, SOAT2, SLC18A2, ASIC3, VPS4B, SLC51A, APOF, APOB, SCARB1, FABP6, CETP, NPC1L1, SLC27A5, GHRL,
AKR1C1, BAAT, DRD1, MECP2, ARV1, SLC75A1, SLCO1A2, SLC6A2, SLC51B, SLC6A3, NHERF1, SLC44A1, ABCC3, ALB, CFTR, APOA5, SLC10A3, AQP8, SLC22A5, STAR, NPC1, EMB, SLCO1B3, APOM, SLC22A2,
SYK, STX12, AQP1, SLC44A2, LY6E, RBP4

Gene set: organic hydroxy compound transport
The directed movement of an organic hydroxy compound (organic alcohol) into, out of or within a cell, or between cells, by means of some agent such as a transporter or pore. An organic hydroxy compound is an organic compound having at least one hydroxy group attached to a carbon atom. (Gene Ontology, GO_0015850)
Link: http://amigo.geneontology.org/amigo/term/GO:0015850
